# guanfacine hydrochloride

Organism: Homo sapiens
Source: DSigDB
Evidence: PubChem bioassay activity

Targets (2):
- ABCB1 (ATP binding cassette subfamily B member 1)
- NFE2L2 (NFE2 like bZIP transcription factor 2): Potency 8.1995 uM
